Organism: Mus musculus
Source: Alliance of Genome Resources disease annotations
Evidence codes: IEA electronic annotation; TAS traceable author statement

Associated genes (6):
- Bmpr1a (bone morphogenetic protein receptor, type 1A): implicated, TAS PMID:16037571
- Prkag3 (protein kinase, AMP-activated, gamma 3 non-catalytic subunit): implicated via orthology, IEA based on SNF4 (Sce)
- Myh6 (myosin, heavy polypeptide 6, cardiac muscle, alpha): implicated via orthology, IEA based on MYH6 (Hsa)
- Map3k7 (mitogen-activated protein kinase kinase kinase 7): implicated, TAS (Tg(CAG-Map3k7*K63W)1232Mds) PMID:17085580
- Prkag2 (protein kinase, AMP-activated, gamma 2 non-catalytic subunit): implicated, TAS (Prkag2<tm3.1Mrl>) PMID:27621313; TAS (Prkag2<tm2.1Mrl>) PMID:27621313 | implicated via orthology, IEA based on PRKAG2 (Hsa), SNF4 (Sce)
- Prkag1 (protein kinase, AMP-activated, gamma 1 non-catalytic subunit): implicated via orthology, IEA based on SNF4 (Sce)

Disease: Wolff-Parkinson-White syndrome
A form of ventricular pre-excitation characterized by a short PR interval and a long QRS interval with a delta wave. In this syndrome, atrial impulses are abnormally conducted to the HEART VENTRICLES via an ACCESSORY CONDUCTING PATHWAY that is located between the wall of the right or left atria and the ventricles, also known as a BUNDLE OF KENT. The inherited form can be caused by mutation of PRKAG2 gene encoding a gamma-2 regulatory subunit of AMP-activated protein kinase.
Identifier: DOID:384
Synonyms: anomalous atrioventricular excitation; anomalous A-V excitation; anomalous ventricular excitation syndrome; Auriculoventricular Accessory Pathway Syndrome; False Bundle-Branch Block Syndrome; Ventricular Pre-Excitation with Arrhythmia
Parent terms: is a heart conduction disease; is a congenital heart disease; is a Pre-Excitation Syndromes
